Organism: Homo sapiens
Source: miEAA, miRTarBase mature

microRNAs (12):
- hsa-miR-3617-5p
- hsa-miR-3688-3p
- hsa-miR-4311
- hsa-miR-4503
- hsa-miR-4802-3p
- hsa-miR-5093
- hsa-miR-5187-5p
- hsa-miR-6077
- hsa-miR-641
- hsa-miR-6728-5p
- hsa-miR-6792-5p
- hsa-miR-7-5p

microRNA set: PRDM6
